TMEM41A (Homo sapiens): relations recorded in curated interaction databases

TMEM41A interacts with APP (IntAct/BioGRID) [PMID 25959826]; BSCL2 (BioGRID) [PMID 33961781]; CYB5B (IntAct/BioGRID) [PMID 32296183]; FA2H (IntAct/BioGRID) [PMID 32296183]; FXYD6 (BioGRID) [PMID 32296183]; KASH5 (IntAct/BioGRID) [PMID 25416956]; LMNA (BioGRID) [PMID 24623722]; LPAR3 (IntAct/BioGRID) [PMID 32296183]; NOTCH2NLA (IntAct/BioGRID) [PMID 25416956]; PLEKHA4 (BioGRID) [PMID 31091453]; PTPN1 (IntAct/BioGRID) [PMID 32296183]; STX1A (IntAct/BioGRID) [PMID 32296183]; TCTN3 (IntAct/BioGRID) [PMID 26638075]; VIPR2 (IntAct/BioGRID) [PMID 28514442].